# WAY-324340

Organism: Homo sapiens
Source: Probes & Drugs

Targets (7):
- ALDH1A1 (aldehyde dehydrogenase 1 family member A1): biochemical pActivity 4.5
- CASP1 (caspase 1): biochemical pActivity 5.0
- HSD17B10 (hydroxysteroid 17-beta dehydrogenase 10): biochemical pActivity 4.5
- KMT2A (lysine methyltransferase 2A): biochemical pActivity 4.8
- MAPT (microtubule associated protein tau): biochemical pActivity 5.65
- MEN1 (menin 1): biochemical pActivity 4.8
- RORC (RAR related orphan receptor C): biochemical pActivity 5.2
